metallodipeptidase activity
Danio rerio, Gene Ontology annotations

Catalysis of the hydrolysis of a dipeptide by a mechanism in which water acts as a nucleophile, one or two metal ions hold the water molecule in place, and charged amino acid side chains are ligands for the metal ions.

Identifier: GO:0070573
Synonyms: metallo-exo-dipeptidase activity; metalloexodipeptidase activity
Parent terms: is a metalloexopeptidase activity; is a dipeptidase activity
Aspect: molecular function
Evidence codes: IEA electronic annotation

Genes annotated directly (3):
- dpep2 (dipeptidase 2): enables, IEA
- cndp2 (carnosine dipeptidase 2): enables, IEA
- dpep1 (dipeptidase 1): enables, IEA
